# GLMP (glycosylated lysosomal membrane protein)

Organism: Homo sapiens
Source: ChEA3 tissue library, hematopoietic
Content: genes co-expressed with the factor in samples of this tissue

Co-expressed genes (300):
TRAJ31, TRAV38-1, TRAV14DV4, RP11-139E19.2, LSP1P3, TRBV12-4, OR2A12, OSBPL9P2, RCAN2, UBE2V1P9, RP11-1217F2.1, PDIA3P2, MLLT10, SNX19P2, FBXO38, RP11-609L3.1, TRAJ49, PPP1R12BP2, AGAP13P, POLH, RP11-151G12.2, IL32, SGF29, CTC-505O3.1, BATF,
RP11-330L19.1, WBP1LP7, RP11-385M4.2, RP11-454K7.2, WI2-88277B6.1, RP11-688D15.1, SNX19P3, CTD-3018O17.6, BCRP7, ANKMY2, RP11-361M4.1, RP11-375N15.1, OSBPL9, POU3F1, HDIP1, ZSCAN26, PRR15, PGC, MBIP, RP4-800G7.2, MROH3P, DDX50P2, ZDHHC6, NDUFB8P1, RP11-953B20.2,
FAM13C, RP3-467N11.2, NTAQ1, USP17L15, RP11-269C4.1, RPL23AP27, ATP1A2, CHIC1, HSPA4L, ZNF785, IAH1, CLCN2, RP11-428P16.2, CREB3L1, RP5-1189B24.1, CTD-2027G2.1, CPNE2, RPL3P3, ALDH7A1P1, GPCPD1, CTC-459F4.7, RP3-352A20.1, KAT6B, DDX50, SRL,
CTD-2544L4.1, NXF1, PTCD2, KRABD5, CELP, RP11-397D21.1, SIDT1, FLG2, BSNDP2, RP11-791G16.2, GZMH, FN3KRP, SLC25A15P1, USE1, AC069157.1, AC002069.5, GDPD5, RP11-158I3.1, RNFT1P3, OR5S1P, OR5D18, RP11-536C10.19, DSG1, RP11-18O11.1, CSN1S2AP,
FITM2, RP11-829H16.2, CTC-454I21.3, NCAPD2P1, RP11-311D14.1, LRRC36, C2orf92, RPL23P10, OR5L1, OR51P1P, RP11-486M3.2, RP11-529J17.3, PIGUP1, FAM161B, PHAX, NANS, C12orf75, NDUFA3, PDPN, HOOK3, MAF, PLA2G4E, IMP3, ZDHHC24, DOCK8-AS1,
PCBP3, XCL2, LYRM9, OR8V1P, RP11-385J1.3, RP11-809N15.3, AC016712.1, RP11-286N22.8, CTD-2258A20.3, COPS5P1, SCN8A, ITGA10, FRMPD1, PRR16, RP11-266L9.4, NOP56P2, YPEL5P3, FAM162B, MRPL40, FIMP1, RP11-1267H10.3, TMEM169, SPIRE2, KBTBD6, HNRNPCL1,
PLA2G4D, CNKSR1, MAPKAPK5, ATP6V1G1, PCDHB8, HMGB1P39, CDC42SE2, SLC29A4, C10orf143, MYCBPAP, RP11-648O15.1, CHST6, FGF22, DAD1, SLC51A, TMEM120B, AC010287.1, CDHR3, CDC123, RPL26P19, SPATA21, GINS3, SERPINB10, IAPP, CLDN4,
KIF19, AC138517.4, UPB1, MAS1, FBXW10, RP11-134E15.2, STOML3, PKD1L2, SORBS2, AC009362.2, RPS26P13, CATSPERB, SLC39A4, ZNF157, RP11-15J10.8, SNTG1, KRT18P42, TMC3, RAX2, CYB5D2, KLF17, PRXL2C, RP11-369K16.1, C18orf32, CCDC27,
PKIG, SVOP, AC005281.1, RP11-1223D19.5, AC138649.1, HNRNPA1P22, CINP, TOR1B, RP11-10D7.5, ZNF556, ANXA5, MKRN9P, DENND2A, GALR1, RP11-77I22.4, TMEM130, MOGAT3, GJC1, TMEFF1, CH17-60O17.11, IGHVII-44-2D, SSTR2, NALCN, BARX2, ISG20,
CCDC40, SCML4, TAGAP, ANKS1B, TMEM210, ZBTB8B, DUSP14, PODNL1, PLA2G4C, PRR13, OR2AJ1, MAPT, DUSP18, SLC47A1, RP11-106M7.4, MYH7B, AC005588.2, RBSN, RP11-44F14.1, BCAM, CX3CL1, PRSS45P, IZUMO2, OLFML2A, RP11-844G16.1,
TTC16, CH17-60O17.1, SERTAD1, LA16C-431H6.6, HCAR1, CYCSP12, EEF1A1P1, GHR, RHOF, SOX13, TRAF6P1, ADAM5, RP11-9J18.1, HMGN2P46, ABCA8, HNRNPCP4, RPS26P54, TERB1, MANSC1, RPL12P17, PLPP2, DEF8, BMERB1, OR4A44P, RPL12P8,
KCNJ6, SLC12A8, TMUB2, HLA-G, DENND2C, RP11-29H23.6, TCF23, TRAC, PTGIS, DCP1A, CRIPTO3, U2AF1L4, AGBL4, CA14, TTC39B, ISM2, DRAXIN, TTLL9, ARHGAP42P3, USHBP1, BNIP3P28, RIMS2, XCL1, RABAC1, KIRREL3
